# GOBP_NEGATIVE_REGULATION_OF_CELL_MATURATION

Organism: Homo sapiens
Source: MSigDB 2026.2.Hs, GO biological process

negative regulation of cell maturation

Members (5):
- PAEP (progestagen associated endometrial protein)
- EDNRB (endothelin receptor type B)
- WEE2 (WEE2 oocyte meiosis inhibiting kinase)
- BCL11A (BCL11 transcription factor A)
- NPPC (natriuretic peptide C)

Exact source: GO:1903430
